Transcription factor: BHLHE40 (basic helix-loop-helix family member e40) (part 6 of 6)
Species: Homo sapiens
Database: UniBind robust binding sites
Method: ChIP-seq peaks with a well-placed motif match, within 1000 bases of a transcription start site; from most of the collection's experiments

Genes with a site, most supported first, continued:
ENSG00000230140 ENSG00000281162 ENSG00000289167 IL18R1 AC007278.1 SLC67A2 TMEM182 MRPS9-AS1 AC012360.2 NCK2 SULT1C2 GCC2 AC108463.2 MIR4435-2 MIR4435-2HG AC017002.6 ANAPC1 ENSG00000278962 POLR1B ENSG00000231747 IL1B PAX8 RABL2A RPL23AP7 ACTR3
AC110769.2 LINC01191 AC010982.1 DPP10 DPP10-AS1 ENSG00000226856 TMEM37 PTPN4 RALB AC018866.1 IWS1 CCDC74B ENSG00000204434 ANKRD30BL AC097532.2 AC097532.3 NCKAP5-AS2 MGAT5 MIR3679 MAP3K19 CXCR4 SPOPL ENSG00000228043 LOC124900532 LYPD6B
ENSG00000228236 TNFAIP6 STAM2 AC079790.2 RPRM GALNT5 CYTIP AC005042.2 TANC1 MIR6888 BAZ2B-AS1 LY75 LY75-CD302 LINC02478 LOC100131736 ENSG00000224467 EIF3EP2 AC008063.2 IFIH1 GCA GRB14 SCN9A XIRP2 ENSG00000254552 B3GALT1
AC073050.1 NOSTRIN PPIG ERICH2 ENSG00000234350 AC007405.2 GORASP2 LOC105373742 ENSG00000230104 RAPGEF4 AC016737.2 LINC01960 ENSG00000280414 ATF2 MIR933 AC096649.1 HOXD11 HOXD10 ENSG00000237380 HOXD3 HOXD1 HAGLR MIR7704 AGPS AGPS-DT
IFT70B PDE11A OSBPL6 PRKRA PLEKHA3 ENSG00000287149 SESTD1 ENSG00000234663 AC093639.3 ZNF804A LOC105373780 ENSG00000227227 MIR1245A MIR1245B ENSG00000290089 STAT4 CAVIN2 ENSG00000233766 SLC39A10 CCDC150 ENSG00000282836 KCTD18 SGO2 ENSG00000291279 CDK15
KIAA2012 NOP58 AC064836.3 BMPR2 ENSG00000289490 CD28 PARD3B NRP2 INO80D ENSG00000227946 NDUFS1 EEF1B2 ENSG00000277502 RNU6-664P ENSG00000213082 AC092844.1 LINC00607 MREG LINC01280 ENSG00000233143 TNS1-AS1 GPBAR1 VIL1 CYP27A1 WNT10A
LOC124906119 CFAP65-AS1 MIR3131 DNAJB2 AC114803.1 PTPRN SPEG SLC4A3 LOC124908064 AC019211.1 AC079834.2 ENSG00000224121 MIR4439 AGFG1 MIR5703 SCYGR10 DAW1 ENSG00000183514 ENSG00000290097 ENSG00000289157 RNU6-268P GCSIR ENSG00000289018 RNU6-107P INPP5D
UGT1A1 AGAP1 AGAP1-IT1 GBX2 GBX2-AS1 COL6A3 AC112721.1 PRLH LRRFIP1 SCLY KLHL30 ERFE LINC02610 AC012485.1 TWIST2 MIR4441 MIR4269 LOC124908011 LINC02991 AC124861.1 MIR149 GPC1-AS1 AC124862.1 RNPEPL1 CROCC2
SNED1 MTERF4 ENSG00000289253 PPP1R7 PASK BOK LOC105373974 PDCD1 ENSG00000289556 SOX12 CSNK2A1 SCRT2 ENSG00000270299 RSPO4 SNPH SDCBP2 SDCBP2-AS1 NSFL1C ENSG00000234282 EBF4 RN7SL555P UBOX5 FASTKD5 MAVS PANK2
ENSG00000229539 AL031670.1 AL356414.1 PRNT AL133396.2 LINC00654 CRLS1 MCM8-AS1 FERMT1 ENSG00000182621 PLCB4 ANKEF1 SNAP25 SNAP25-AS1 SLX4IP AL050403.2 AL109837.3 SEL1L2 LOC613266 KIF16B AL121892.1 RIN2 AL121761.1 LINC00237 KIZ
ENSG00000226875 LOC284788 LINC00261 ENSG00000230400 LOC124904963 CD93 ENSG00000279164 CST3 CST5 AL157413.1 ABHD12 ZNF337 ENSG00000226465 FRG1CP ENSG00000291100 FRG1BP MCTS2 HM13-IT1 MIR3193 RNU1-94P HCK ENSG00000286311 NOL4L-AS1 BPIFB2 SNTA1
NECAB3 AL121906.1 ZNF341 LOC124904890 XPOTP1 GGT7 MT1P3 MMP24 GDF5 MIR1289-1 ERGIC3 SPAG4 CPNE1 RBM12 RBM39 ENSG00000289872 SAMHD1 AL109614.1 TTI1 RPRD1B ENSG00000235408 SNORA71A SLC32A1 PPP1R16B AL035251.1
MAFB TOP1 ENSG00000235102 JPH2 HNF4A MIR3646 PKIG ADA ENSG00000132832 YWHAB AL008725.1 RNU6ATAC38P DNTTIP1 WFDC3 TNNC2 SNX21 ZSWIM1 SLC12A5 CDH22 ELMO2 ZNF334 ENSG00000215448 LINC01523 LINC00494 ZNFX1
ZFAS1 SNORD12C ENSG00000274760 ENSG00000277830 KCNB1 SPATA2 AL161937.1 LINC01275 LINC01273 LINC01271 KCNG1 ATP9A TSHZ2 AL391097.3 ENSG00000197670 ENSG00000235415 PFDN4 MC3R MIMS2 GCNT7 AL109806.2 AL157414.1 ENSG00000218018 CTCFL RAB22A
APCDD1L APCDD1L-DT LINC01711 PRELID3B AL035250.2 AL365229.1 TAF4 LOC105372705 SS18L1 MTG2 ENSG00000289537 AL354836.1 RPS21 RPS21-DT RBBP8NL ENSG00000273812 ENSG00000289634 ENSG00000277496 OGFR OGFR-AS1 GID8 SLC17A9 COL20A1 SRMS STMN3
ZBTB46 SOX18 AL355803.1 MIR6813 LOC102724023 LOC102724159 RNA5-8SN2 ANKRD20A11P ANKRD20A18P HSPA13 ASMER1 NRIP1 AJ009632.2 MIR99AHG NCAM2 JAM2 ADAMTS5 ENSG00000232855 LTN1 MAP3K7CL AF124730.1 AP000265.1 MRAP IFNAR2-IL10RB IFNGR2
ENSG00000289939 LOC124905013 RUNX1-AS1 AP000688.3 CBR3 CHAF1B SIM2 DSCR4 DSCR8 AF129408.1 UMODL1 ABCG1 UBASH3A RNU6-1149P RSPH1 RSPH1-DT SLC37A1 AP001625.2 AP001053.1 TMEM97P1 RNU6-859P PWP2 TRPM2 LRRC3 LRRC3-DT
TSPEAR-AS1 PTTG1IP ENSG00000289009 ITGB2-AS1 AL844908.1 PICSAR BX322557.1 COL18A1 ENSG00000273796 MIR6815 LINC01694 PCBP3 ENSG00000205424 AP001476.3 AP001476.2 COL6A2 ENSG00000227438 MCM3AP YBEY PRMT2 ENSG00000283023 AP000547.3 TPTEP1 ANKRD62P1 XKR3
ENSG00000290931 IL17RA ADA2 BID AC016026.2 USP18 FAM247B ENSG00000283583 AC004471.1 CLTCL1 ENSG00000287146 UFD1-AS1 C22orf39 UFD1 CDC45 ENSG00000281548 GP1BB TXNRD2 SCARF2 MED15 AC007731.3 TMEM191A AC002472.1 LRRC74B ENSG00000206145
ENSG00000290799 TUBA3GP AP000553.9 AP000553.8 PPM1F ENSG00000224086 IGLVI-70 ENSG00000253794 PRAMENP ENSG00000253242 ENSG00000225741 ENSG00000263366 IGLV6-57 IGLV1-47 ZNF280A ENSG00000253120 ENSG00000254240 ENSG00000231392 IGLV2-8 MIR650 ENSG00000253234 RSPH14 RAB36 ENSG00000234928 CHCHD10
MMP11 GSTT4 SNRPD3 GGT1 LOC124905092 GRK3 GRK3-AS1 MYO18B MIAT ENSG00000278404 Z99774.1 MIATNB ENSG00000275942 ENSG00000276991 LOC105372980 RN7SL162P ZNRF3-AS1 KREMEN1 RNU6-1219P GAS2L1 NEFH AC000035.1 NF2 MTMR3 ENSG00000289846
OSM ENSG00000289888 ENSG00000279699 TBC1D10A SEC14L6 DUSP18 INPP5J PIK3IP1 ENSG00000228839 RPS18P14 ENSG00000230866 LARGE-AS1 ENSG00000232081 Z82244.1 AL049747.1 AL049748.1 APOL2 APOL1 MYH9-DT AL022313.4 Z80897.1 KCTD17 ENSG00000231467 SSTR3 ELFN2
POLR2F-AS1 BAIAP2L2 TMEM184B TPTEP2-CSNK1E ENSG00000291015 DNAL4 LOC124905119 SYNGR1 MGAT3 MRTFA L3MBTL2 ENSG00000235513 RANGAP1 CSDC2 LOC105373044 CCDC134 SEPTIN3 WBP2NL NAGA Z99716.2 LOC101927344 SERHL2 RRP7BP TTLL1 TSPO
EFCAB6 EFCAB6-DT ENSG00000279642 KIAA0930 LOC730668 LOC124905134 ENSG00000197182 MIRLET7A3 MIR4763 MIRLET7B CELSR1 ENSG00000288754 ENSG00000226954 ALG12 CRELD2 MLC1 PANX2 TRABD HDAC10 MAPK11 CR559946.1 CIMAP1B ENSG00000273272 ENSG00000251322 CHL1
ENSG00000224318 ENSG00000275981 EGOT RN7SL553P LMCD1 ENSG00000227110 RAD18 AC037193.1 ENSG00000235338 BRPF1 OGG1 TADA3 ARPC4 ARPC4-TTLL3 SLC6A11 LOC102723663 CSTBP1 CRIP1P1 ENSG00000250939 LINC00620 ENSG00000228242 ENSG00000290044 LINC01267 NR2C2 FGD5-AS1
SH3BP5-AS1 EAF1 METTL6 ENSG00000249786 GALNT15 RFTN1 LINC00690 PLCL2 ZNF385D-AS2 RNU6-922P ENSG00000223791 RARB SLC4A7 OSBPL10-AS1 GPD1L SUSD5 ENSG00000290076 DLEC1 XYLB ENSG00000284669 ZNF621 AC099541.1 CTNNB1 TRAK1 VIPR1
ZBTB47 ENSG00000230084 ENSG00000232375 ANO10 ABHD5 AC006058.3 MIR138-1 C3orf86P KIAA1143 KIF15 LRRC2 ENSG00000188086 NBEAL2 CCDC51 TMA7 UQCRC1 ARIH2 ARIH2OS LOC124909376 QARS1 IHO1 AMT BSN BSN-DT ENSG00000235120
AC105935.2 MST1R AC105935.1 SLC38A3 MIR5787 SEMA3B HYAL3 NAA80 HYAL2 NPRL2 CYB561D2 ENSG00000272104 LOC101928965 RNA5SP131 ENSG00000273356 MANF ENSG00000288988 IQCF2 ABHD14A-ACY1 ABHD14A ENSG00000285685 NEK4 MIR8064 STIMATE STIMATE-MUSTN1
RFT1 CACNA1D CACNA2D3-AS1 LOC124909383 WNT5A ERC2-IT1 TASOR FLNB CEP15 PTPRG-AS1 THOC7 PRICKLE2-AS3 ADAMTS9-AS2 ADAMTS9 TMF1 MITF PROK2 LOC105377156 GXYLT2 PDZRN3 PDZRN3-AS1 ENSG00000278934 CNTN3 ENSG00000272710 ENSG00000290410
DUX4L26 LINC02050 VGLL3 ARL6 CRYBG3 ENSG00000282527 AC117473.1 CLDND1 CLDND1-AS1 GPR15 ENSG00000244153 LINC00973 MIR3921 SENP7 PCNP CBLB ENSG00000288848 LINC01990 BBX LINC01215 CIP2A DZIP3 MORC1 NECTIN3 ENSG00000242242
PHLDB2 GCSAM TBILA SPICE1 ENSG00000285943 GRAMD1C AC093010.2 TIGIT GAP43 AC092468.1 LOC105374058 ARHGAP31-AS1 TIMMDC1 ENSG00000272662 ADPRH ENSG00000272967 GSK3B-DT GPR156 EAF2 IQCB1 ILDR1 PARP9 DTX3L SEC22A MYLK
ENSG00000244286 7SK HEG1 LOC105374312 ENSG00000284660 AC063919.1 CFAP100 CFAP100-DT UROC1 TXNRD3 ENSG00000280053 ENSG00000243016 LINC01471 ABTB1 MGLL ENSG00000244300 COPG1 RPL32P3 LOC124906284 LINC02014 NUDT16L2P NUDT16-DT CPNE4 SRPRB AC080128.2
SLCO2A1 RYK ENSG00000240006 AC010207.1 AMOTL2 CLDN18 CEP70 TFDP2 XRN1 ATR PLS1 SLC9A9 PLOD2 ENSG00000279320 LOC124909496 HLTF HLTF-AS1 CP ENSG00000240216 EEF1A1P45 ENSG00000244668 LOC101928105 AC078816.1 MBNL1-AS1 ARHGEF26
ARHGEF26-AS1 ENSG00000239443 AC104472.1 GMPS KCNAB1 SLC66A1LP RSRC1 MLF1 MLF1-DT IL12A-AS1 B3GALNT1 BCHE AC069243.1 MYNN CLDN11 ENSG00000285218 ENSG00000289233 AC026316.2 LOC102724479 PLD1 NLGN1 LOC124900562 KCNMB3 ACTL6A PEX5L
AC084211.1 ENSG00000243584 MAP6D1 PARL RPSAP31 ENSG00000283765 HTR3D PSMD2 ENSG00000289500 EPHB3 MAP3K13 MIR548AQ NMRAL2P ETV5 DGKG ENSG00000226859 LINC02052 HRGP1 KNG1 RNU6-1105P GPS2P2 EIF4A2 MCF2L2P1 LINC02043 BCL6
ENSG00000289331 ENSG00000290021 FLJ42393 CCDC50 ENSG00000223812 MB21D2 PLAAT1 OPA1 EEF1A1P23 LINC02026 LINC02028 ENSG00000232874 LRRC15 LSG1 FAM43A XXYLT1-AS1 MIR3137 RPL24P6 RN7SL73P SDHAP2 AC124944.3 SDHAP1 LINC00885 ENSG00000289219 NAA50P2
PAK2 NCBP2-AS1 PIGZ MELTF-AS1 ENSG00000289828 LOC105374308 AC128709.3 ENSG00000272989 NEUID SPON2 ASPNAT AL645924.1 ENSG00000290180 TNIP2 HTT MSANTD1 DOK7 ADRA2C STX18 STK32B ENSG00000288588 PPP2R2C ENSG00000287331 TADA2B CFAP184
CFAP184-OT1 ENSG00000245468 PSAPL1 AFAP1 HTRA3 TRMT44 FAM86KP ENSG00000284648 SLC2A9-AS1 RNA5SP155 ENSG00000289865 ZNF518B ENSG00000287154 CLNK HS3ST1 ENSG00000287778 NKX3-2 ENSG00000246095 ENSG00000250634 ZBED11 ENSG00000288606 AC104656.1 LDB2 NCAPG DCAF16
SLIT2 PPARGC1A ENSG00000248444 SOD3 SMIM20 LOC124900179 ENSG00000288940 PCDH7 ENSG00000286596 LOC101928622 ARAP2 ARAP2-AS1 PGCKA1 RNU7-11P ENSG00000205794 NSUN7 ENSG00000287182 LOC124900848 GNPDA2 RPL21P52 SLC10A4 FRYL AC104066.4 RASL11B FIP1L1
ENSG00000282278 LNX1 PDGFRA RN7SL424P NMU ARL9 HOPX SPINK2 POLR2B UTP3 MOB1B MOB1B-AS1 SLC4A4 ADAMTS3 EREG SDAD1 CXCL11 ENSG00000249565 LOC101928893 AC112253.1 NAA11 OR7E94P ENSG00000290776 PRDM8 PLAC8
WDFY3 ARHGAP24 KLHL8 ABCG2 RNU6-112P NAP1L5 CCSER1 BMPR1B ENSG00000249599 ENSG00000260641 DNAJB14 RPL21P49 ENSG00000224207 MANBA CXXC4 AC004053.1 TBCK AIMP1 SGMS2 RPL34 RPL34-DT ETNPPL COL25A1 COL25A1-DT ENSG00000249465
CASP6 ENSG00000288685 ENSG00000243280 AC106864.1 ANK2-AS1 ANK2 ENSG00000230671 ENSG00000291201 GTF2IP12 ENSG00000291203 PDE5A MAD2L1 ENSG00000250938 PRDM5 ANXA5 AC053545.1 AFG2A NUDT6 ENSG00000251526 FAT4 ENSG00000289869 SLC25A31 AC093591.2 LOC101927259 ENSG00000280711
PCDH10 PCDH10-DT PES1P1 AC015631.1 PCDH18 RAB33B RAB33B-AS1 AC112236.2 UCP1 IL15 ENSG00000249806 INPP4B USP38 USP38-DT SMARCA5 ENSG00000249741 GUSBP5 HHIP-AS1 HHIP C4orf51 MIR7849 SLC10A7 ENSG00000288998 AC097450.1 EDNRA
MAB21L2 RPS3A FHIP1A FHIP1A-DT ARFIP1 TIGD4 ENSG00000287642 TMEM131L DCHS2 GUCY1B1 PDGFC ENSG00000250622 GRIA2 NUDT19P5 LOC101928007 RXFP1 ETFDH RAPGEF2 SPOCK3 DDX60 DDX60L ENSG00000249623 AC080188.1 AADAT HMGB2
ENSG00000288728 FBXO8 CEP44 MIR4276 GPM6A VEGFC LOC105377557 NEIL3 ENSG00000177822 AC108142.1 CLDN22 CASP3 MIR3945 SLC25A4 CCDC110 ENSG00000249679 FAM149A CYP4V2 FLJ38576 AC107050.1 ZFP42 ENSG00000271307 LOC124900931 NKD2 TERT
LINC01511 ENSG00000271119 ENSG00000291055 ENSG00000188002 SDHAP3 IRX4 ENSG00000249116 LOC124901165 AC126768.3 ENSG00000248118 ICE1 ICE1-DT AC010266.1 UBE2QL1 MIR4278 MTRR FASTKD3 AC116361.1 ENSG00000279075 MIR4636 ENSG00000250106 ENSG00000251196 NENFP3 ENSG00000250247 ZNF622
ENSG00000289112 MYO10 RNA5SP180 PRDM9 CDH6 PDZD2 NPR3 RXFP3 AC025754.1 PRLR SPEF2 NADK2 AC008957.2 OFD1P17 EGFLAM-AS4 EGFLAM-AS1 LIFR LIFR-AS1 MIR3650 FYB1 DAB2 ENSG00000289699 PTGER4 ENSG00000289540 FBXO4
RPSAP38 GHR AC025171.5 MRPS30 MRPS30-DT ENSG00000249069 HSPB3 ENSG00000280159 SLC38A9 DDX4 IL31RA RNA5SP184 ENSG00000248727 SETD9 AC008937.1 ACTBL2 ENSG00000250961 LNCBRM LOC101928505 KIF2A ENSG00000288643 ENSG00000217416 RNF180 ENSG00000269961 AC010359.3
LOC105379003 ENSG00000253801 CENPH ENSG00000280187 CARTPT PTCD2 LOC101060067 LINC02230 ENSG00000251604 LINC01332 ENSG00000249157 ANKDD1B F2RL2 S100Z LHFPL2 ENSG00000250330 FAM151B FAM151B-DT MSH3 DHFR RASGRF2 ENSG00000251450 SSBP2 ENSG00000205464 FTH1P9
AC016550.2 COX7C CCNH ENSG00000285190 ENSG00000278905 MIR2277 ENSG00000287180 ARB2A ARB2A-DT SLF1 KIAA0825 AC025766.1 MCTP1 ENSG00000251513 RGMB RGMB-AS1 FAM174A FAM174A-DT AC024587.2 TSLP CAMK4 AC010261.1 SRP19 MCC KCNN2
FEM1C TICAM2 ENSG00000249249 LVRN AC034236.3 SEMA6A SEMA6A-AS2 LOC124900192 ZNF474-AS1 SNX24 CSNK1G3 ENSG00000288766 GRAMD2B ALDH7A1 FBN2 SLC27A6 ENSG00000290020 IRF1 IL13 CCNI2 SEPTIN8 LEAP2 ATP6V0E1P1 FSTL4 TCF7
MIR3661 ENSG00000272772 AC005355.1 RNU6-456P C5orf24 LINC02900 AC034206.1 ENSG00000164616 SMIM32 KLHL3 CDC23 ETF1 ENSG00000289155 LRRTM2 MZB1 RNU5B-4P CXXC5 AC008667.3 AC008667.4 NRG2 AC008438.2 TMCO6 PCDHAC2 AC010223.1 PCDHGA1
PCDHGB1 AC005618.3 PCDHGB3 PCDHGA12 FGF1 ARHGAP26 MIR5197 SH3RF2 GRXCR2 LARS1 DPYSL3 C5orf46 FBXO38 ENSG00000247199 AFAP1L1 PCYOX1L ENSG00000253618 MIR145 CSNK1A1 ARHGEF37 MIR378A CAMK2A SYNPO MYOZ3 ENSG00000250309
ZNF300P1 CCDC69 GM2A RNA5SP197 MFAP3 FAM114A2 SAP30L SAP30L-AS1 MRPL22 AC008676.1 ENSG00000279204 TTC1 ENSG00000253772 GABRB2 CCNG1 ENSG00000254186 LOC102546299 RPS15P6 ENSG00000253978 FBLL1 ENSG00000253269 ENSG00000289702 INSYN2B RANBP17 FGF18
LOC105377727 MIR5003 ENSG00000290019 AC008429.3 SNORA74B LINC01484 CPLX2 THOC3 ENSG00000289731 ENSG00000290935 CEP192P1 ARL10 NOP16 HIGD2A GPRIN1 TSPAN17 PFN3 GRK6 ENSG00000279821 AACSP1 ZNF354B ZNF354C LOC107986494 BTNL8 MIR8089
TRIM7 AC008443.4 ENSG00000233937 TRIM52 ENSG00000248275 DUSP22 ENSG00000287265 FOXQ1 MIR6720 ENSG00000280916 FOXC1 SERPINB6 ENSG00000271361 ENSG00000288612 ENSG00000274855 ENSG00000216657 DDERMMAL KU-MEL-3 AL359643.2 FARS2-AS2 F13A1 ENSG00000288860 AL158817.1 BMP6 BLOC1S5
BLOC1S5-TXNDC5 EEF1E1 LOC105374910 ENSG00000265818 TFAP2A-AS2 MAK ELOVL2 ELOVL2-AS1 RANBP9 RNF182 RNU6-793P ENSG00000234261 RNU6-1114P ENSG00000289863 ID4 ENSG00000287483 ENSG00000289981 AL512380.2 LOC105374974 KIAA0319 RIPOR2 H2AC4 HFE H3C4 H3C6
GUSBP2 H2AC12 AL021918.3 AL009179.3 H2BC13 H2AC13 ENSG00000217862 H3C10 H4C12 H2BC16P H2AC16 H2BC17 H2AC17 ZNF165 AL121944.1 AL358933.1 ZSCAN16-AS1 ZSCAN31 ZSCAN12 ZNF311 ZDHHC20P1 ENSG00000235290 DDX39BP2 LINC02569 C6orf136
DHX16 ENSG00000237923 ENSG00000237775 MUC22 POU5F1 ENSG00000288813 ENSG00000229836 HLA-B ENSG00000271581 MICA-AS1 MICA ENSG00000288587 DDX39B DDX39B-AS1 LTA ENSG00000289406 NCR3 AIF1 DDAH2 LSM2 HSPA1B ENSG00000289829 SLC44A4 EHMT2-AS1 SKIC2
NELFE TNXB ENSG00000286974 PPT2 PPT2-EGFL8 LOC100507547 ENSG00000285085 HLA-DOB LINC03219 ENSG00000289559 HLA-DMB HLA-DMA ENSG00000248993 ENSG00000230313 COL11A2 SLC39A7 RNY4P10 RXRB DAXX ENSG00000285064 SMIM40 BAK1 ENSG00000204188 LINC00336 ITPR3
MIR3934 RPS10 RPS10-NUDT3 PPARD CLPS LHFPL5 MAPK14 ETV7 ENSG00000224666 STK38 CPNE5 ENSG00000287891 PPIL1 ENSG00000286672 MIR4462 MDGA1 ZFAND3 TUBBP9 ENSG00000237947 OARD1 MDFI TFEB ENSG00000124593 FRS3 PRICKLE4
MRPS10 BICRAL GNMT PEX6 ENSG00000245261 TTBK1 TJAP1 LOC124900224 LINC01512 TMEM63B MRPL14 DRC5 RUNX2 ENSG00000271857 ENPP5 RCAN2 RCAN2-DT ADGRF4 MCM3 TMEM14A GSTA4 RN7SK RAB23 PRIM2 ENSG00000218617
PTP4A1 AL135905.1 LOC128125822 ENSG00000262651 ENSG00000230910 LOC127898563 COL19A1 SDHAF4 RNU6-411P OGFRL1 KHDC1-AS1 ENSG00000243501 CD109 CD109-AS1 CDC50A TMEM30A-DT HTR1B LCAL1 LINC02542 TPBG ENSG00000286875 RIPPLY2 AL139232.1 PKMP3 SNORD50B
CGA RNU6-444P AKIRIN2 PNRC1-DT ENSG00000220871 MANEA MANEA-DT UFL1 ENSG00000233797 ENSG00000283010 ENSG00000289501 FAXC GRIK2 POPDC3 CRYBG1 AL356859.1 ENSG00000289020 SCML4 ENSG00000272476 OSTM1-AS1 RPL7P28 LOC105377940 AMD1 FYN FYN-DT
Z99289.3 LINC02541 ENSG00000289198 NT5DC1 LOC124901385 TRAPPC3L CALHM5 KPNA5 ASF1A RNF217-AS1 HDDC2 HEY2-AS1 CENPW SMLR1 SNORD101 EYA4 TARID LINC03002 HBS1L LOC124901405 MYB LOC124901407 PDE7B-AS1 MAP7 MAP7-AS1
PEX7 PERP HEBP2 ENSG00000215878 LINC01625 LOC102723690 AL355337.1 ENSG00000229017 FUCA2 ENSG00000257065 ENSG00000276680 SF3B5 UTRN AL023806.2 ENSG00000289851 STXBP5-AS1 NUP43 ENSG00000216621 ULBP1 ULBP3 ENSG00000220745 TIAM2 AL355297.2 MIR4466 SNX9-AS1
DYNLT1 SYTL3 LOC124901449 LPAL2 AL109933.5 AGPAT4 ENSG00000286805 AL445307.1 Z97205.2 ENSG00000112541 LINC00602 PRR18 LOC107986669 AL136129.1 ENSG00000223485 THBS2 AL009176.1 ENSG00000249852 PDGFA COX19 CYP2W1 MIR339 AC073957.2 INTS1 TMEM184A
PSMG3 PSMG3-AS1 AC074389.3 MAD1L1 IMMP1LP3 CHST12 AMZ1 CARD11 ENSG00000283991 FOXK1 AC092428.1 ENSG00000290673 WIPI2 MIR589 AC006483.2 ANKRD61 ZNF853 RPA3 RPL23AP51 ENSG00000233108 ICA1 ENSG00000229970 ENSG00000244239 AC007128.2 NXPH1
ENSG00000283117 PHF14 VWDE SNORA63 AC006482.1 HDAC9 RAPGEF5 ENSG00000105889 NUP42 GPNMB ENSG00000289109 GSDME ENSG00000234999 AC005165.3 MIR148A AC010719.1 ENSG00000289053 SNX10 LINC02981 ENSG00000286507 HOXA1 HOTAIRM1 ENSG00000276528 ENSG00000274396 ENSG00000274864
ENSG00000276771 ENSG00000277694 HOXA7 HOXA11 HOXA11-AS ENSG00000273961 ENSG00000278334 AC004549.1 JAZF1 ENSG00000234336 AC005162.2 CPVL ENSG00000225264 DPY19L2P3 NOD1 AVL9 ENSG00000237004 ENSG00000251999 RP9 ENSG00000251802 DPY19L1 ENSG00000287249 HERPUD2 HERPUD2-AS1 ELMO1
SFRP4 TRGVB TRGV5 TRG-AS1 VPS41 ENSG00000289403 COA1 MRPS24 POLR2J4 ENSG00000273432 ENSG00000290872 LINC00957 ENSG00000285596 ENSG00000290758 PGAM2 AC017116.1 AEBP1 GCK CAMK2B ENSG00000230160 SNORA9 ENSG00000224547 AC023669.2 TNS3 LINC02902
PKD1L1-AS1 C7orf57 UPP1 ZPBP ENSG00000287521 LINC01446 SEC61G SEC61G-DT ENSG00000218586 EGFR ENSG00000223475 ZNF713 ENSG00000249773 MRPS17 CHCHD2 ENSG00000289108 ENSG00000229886 ASL KCTD7 ENSG00000284461 LOC100996437 ENSG00000289015 SBDS CT66 PMS2P7
STAG3L3 GTF2IP4 SPDYE10 CLDN4 ELN ELN-AS1 RFC2 ENSG00000277072 ENSG00000289346 ENSG00000290833 CASTOR2 RCC1L ENSG00000275121 GTF2IP1 PMS2P2 STAG3L1 CCL26 CCL24 ENSG00000230882 CCDC146 ENSG00000214439 ENSG00000291121 ENSG00000273341 HGF CACNA2D1
SEMA3E RPL7P30 CROT TP53TG1 ENSG00000273623 ENSG00000276185 ADAM22 SRI AC003991.1 STEAP2 STEAP2-AS1 CFAP69 ENSG00000289836 ANKIB1 KRIT1 ENSG00000285953 ENSG00000289027 GATAD1 TMBIM7P PEX1 RBM48 FAM133B SGCE PON3 ENSG00000290101
DYNC1I1 ENSG00000284627 TRRAP KPNA7 ZNF655 ENSG00000272647 GJC3 AC004522.3 ZKSCAN1 COPS6 MBLAC1 AC073842.2 PVRIG SAP25 ACTL6B GNB2 MUC12-AS1 MIR4653 NAT16 MOGAT3 FIS1 ENSG00000278586 LRRC17 ENSG00000235354 ORC5
AC005050.3 LOC105375440 PIK3CG BCAP29 AC004839.2 NRCAM PNPLA8 ENSG00000287011 SAMTOR MDFIC AC092590.1 TES ENSG00000279086 ENSG00000235945 ENSG00000275359 ENSG00000277583 ENSG00000276100 MIR6132 WNT2 CFTR CFTR-AS1 CFTR-AS2 LSM8 ANKRD7 ENSG00000213310
AASS ENSG00000234418 ENSG00000223595 TMEM229A AC006148.1 GPR37 POT1 ENSG00000224897 GRM8 LRRC4 ENSG00000292309 ENSG00000289434 PRRT4 RNU7-54P METTL2B IMP3P2 RNA5SP242 RNA5SP243 FLNC TNPO3 TPI1P2 SMKR1 LOC105375501 ENSG00000290319 LINC03008
TMEM209 SSMEM1 CPA1 ENSG00000274500 ENSG00000278055 COPG2 AC234644.2 AC058791.1 EXOC4 ENSG00000273297 CALD1 TMEM140 WDR91 STMP1 FAM180A AC015987.1 CHRM2 CREB3L2-AS1 TRIM24 KIAA1549 UBN2 PARP12 MKRN1 DENND2A ADCK2
AC004918.4 DENND11 ENSG00000239944 TRBV7-5 TRBJ2-1 TRBJ2-2 TRBJ2-2P TRBJ2-3 TRBJ2-4 TRBJ2-5 TRBJ2-6 TRBJ2-7 CASP2 ENSG00000231840 FAM131B ENSG00000272619 ZYX FAM131B-AS2 TCAF1 AC006974.1 RNY1 ZNF786 ZNF212 LOC155060 AC073314.1
ZNF467 ZNF775-AS1 ENSG00000284048 LOC728743 GIMAP8 GIMAP5 NOS3 DRC11L AC005486.1 ENSG00000290095 FABP5P3 LOC124900247 EN2 EN2-DT LOC105375610 ENSG00000233038 MIR595 MIR5707 ENSG00000288985 FBXO25 AF067845.5 MIR596 LOC105377779 AC019257.9 ENSG00000253853
LINC03021 AC018398.1 FAM86B3P LOC105379224 AC114550.2 AC087269.3 CLDN23 PRSS51 C8orf74 XKR6 FDFT1 AC069185.1 ENSG00000284610 ENSG00000290829 ENSG00000253257 ENSG00000249368 MICU3 ENSG00000289225 ENSG00000289145 ENSG00000277466 MTUS1-DT CSGALNACT1-AS1 RPL30P9 LZTS1-AS1 XPO7
DMTN HR PHYHIP ENSG00000248235 LOC105379321 AC105046.2 R3HCC1 LOXL2-AS1 LOC105379327 ADAMDEC1 AC107373.3 KCTD9 CDCA2 EBF2 DPYSL2 LOC105379340 CCDC25 RNU6-1276P INTS9 HMBOX1 AC108449.2 AC084262.1 LOC107986935 DCTN6 DCTN6-DT
GTF2E2 ENSG00000247134 RNF122 AF279873.3 ENSG00000219491 LINC01605 ADGRA2 ENSG00000280064 AP006545.3 ENSG00000289104 AC016813.1 ADAM9 TM2D2 RPL7AP80 AC087518.1 SFRP1 NKX6-3 CHRNA6 POTEA ASNSP1 ENSG00000290028 ENSG00000279881 ENSG00000253688 ENSG00000233858 CLXN
ENSG00000254314 AC022034.4 XKR4 XKR4-AS1 LINC01606 SDCBP AC105150.1 TOX-DT TOX AC022182.1 TTPA BHLHE22 BHLHE22-AS1 CYP7B1 AC104232.3 C8orf44 ARFGEF1 ARFGEF1-DT CPA6 C8orf34 ENSG00000247570 AC111149.1 ELOC LOC105375903 ZFHX4
ZC2HC1A ENSG00000286675 LOC124902076 LOC124901966 ZNF704 AC009902.3 ENSG00000254027 FABP9 CA2 ENSG00000253549 CPNE3 AC037450.1 COX6B1P6 DECR1 CALB1 AC084346.1 RPS4XP10 VIRMA VIRMA-DT MIR3150BHG MIR3150A MIR3150B SDC2 VPS13B VPS13B-DT
COX6C AC105328.1 POLR2K SPAG1 ENSG00000253355 RN7SL563P NCALD RRM2B ENSG00000246263 CTHRC1 DCSTAMP TRPS1 AARD SAMD12 ENSG00000281641 CCN3 ENPP2 HAS2 AC037486.1 ZHX2 ENSG00000272384 DERL1 ENSG00000253258 C8orf76 NTAQ1
KLHL38 FAM91A1 ENSG00000250727 ENSG00000253227 RNF139 RNF139-DT LRATD2 ENSG00000253438 MYC ENSG00000278324 LINC02912 AC100822.1 ENSG00000229140 MIR5194 LOC124902027 KCNQ3 MIR7848 ENSG00000278454 LINC02055 AC107375.1 SLC45A4 ENSG00000289263 LOC124900270 TOP1MT RNU6-220P
GSDMD LOC100310756 ENSG00000255050 ENSG00000181135 ENSG00000254973 MIR661 SPATC1 OPLAH EXOSC4 AC109322.1 MIR6847 ENSG00000290230 SCX FBXL6 SLC52A2 PPP1R16A GPT RECQL4 ZNF517 ENSG00000231808 LOC124902108 H3P29 DMRT2 VLDLR VLDLR-AS1
AL137071.1 GLIS3 ENSG00000228322 SLC1A1 SPATA6L PLGRKT RANBP6 GLDC DMAC1 ENSG00000289185 ENSG00000237137 BNC2 BNC2-AS1 RPS6 ENSG00000231909 ENSG00000276667 AL591222.1 CDKN2B-AS1 AL157937.1 ELAVL2 AL161628.1 C9orf72 AL589642.2 SUGT1P1 ANKRD18B
UBE2R2-AS1 ENSG00000227383 SPMIP6 RPP25L ARID3C SIGMAR1 IL11RA VCP PIGO PIGO-AS1 UNC13B ENSG00000287287 ENSG00000235619 TESK1 ENSG00000288586 ARHGEF39 GBA2 RGP1 AL133410.2 SPAG8 TMEM8B HINT2 ENSG00000250850 RNU6-677P ENSG00000232454
IGFBPL1 RNU6-765P ENSG00000237846 ENSG00000284116 ENSG00000283246 FRG1HP LOC107984035 ENSG00000212952 FAM88E FAM88B LERFS ENSG00000232815 ENSG00000172014 ANKRD20A3P ENSG00000290971 AL627230.1 FAM27B FXN ENSG00000285130 TRPM6 NMRK1 OSTF1 PCSK5 PCA3 ENSG00000186940
FRMD3 ENSG00000285987 NTRK2 ENSG00000213711 NAA35 GAS1 GAS1RR LOC124900285 CTSL LOC124902204 SHC3 SEMA4D ENSG00000231799 SYK AL162585.1 AL158071.4 ROR2 ENSG00000225511 ENSG00000225551 IPPK BICD2 MIR548AU PCAT7 CDC14B ZNF510
ENSG00000159712 SEPTIN7P7 GABBR2 GALNT12 LOC124902229 COL15A1 ENSG00000270412 SEC61B ALG2 ENSG00000271086 TMEFF1 ENSG00000234502 ENSG00000270332 NIPSNAP3A CT70 ENSG00000234323 TMEM245 SVEP1 PTGR1 HSDL2 INIP PRPF4 CDC26 RNF183 BSPRY
KIF12 TNFSF8 TNC ENSG00000226604 GSN-AS1 GGTA1 DAB2IP NDUFA8 MORN5 PTGS1 AL359636.1 AL359636.2 NR5A1 ENSG00000289285 MVB12B ENSG00000253079 ZNF79 NIBAN2 AK1 NAIF1 MIR199B ENSG00000234705 CRAT AL161785.2 IER5L
ENSG00000236146 ENSG00000226355 ASB6 ENSG00000234789 PRRX2 PTGES ENSG00000224988 GPRACR ENSG00000236658 LAMC3 FAM78A PRRC2B CFAP77 BARHL1 AL445645.1 GBGT1 ENSG00000285245 ADAMTS13 MYMK FAM163B RNU6ATAC ENSG00000279929 RXRA COL5A1 LOC124902301
PPP1R26 LINC01502 PAEPP1 ENSG00000290889 SOHLH1 LOC107987142 ENSG00000279813 INPP5E AGPAT2 DIPK1B SNORA17A SNORA17B ENSG00000281808 ENSG00000272679 ENSG00000148362 FUT7 NPDC1 AL807752.2 RNF224 SLC34A3 STPG3 ENSG00000270259 ENTPD8 MIR7114 DPH7
AL672277.1 CSF2RA CD99P1 MIR6089 LINC03112 CD99 ENSG00000228459 PRKX BX842570.1 ZNF839P4 NLGN4X ENSG00000285679 AC003685.1 FAM9B ENSG00000282300 CLDN34 WWC3 MID1 ENSG00000288817 TMSB4X PIGA ENSG00000289237 NHS PPEF1 SH3KBP1
CNKSR2 LOC124905258 MBTPS2 ENSG00000289472 TASL TAB3 TMEM47 SRPX AL592164.1 LINC03053 ENSG00000289570 LINC03099 MPC1L ENSG00000237661 MAOA KRABD4 UBA1 TIMP1 UXT UXT-AS1 ZNF81 ZNF182 SPACA5 PORCN PORCN-DT
TBC1D25 ERAS OTUD5 CCDC120 ENSG00000288053 ENSG00000279422 MIR502 NUDT11 MAGED1 ENSG00000270497 TSPYL2 SMC1A RIBC1 PHF8 PAGE5 SPIN2A ZXDB LAS1L STARD8 EDA KIF4A PDZD11 IL2RG ENSG00000285171 ENSG00000224208
OGT ENSG00000237265 CXorf49C RTL5 ERCC6L RPS4X PHKA1 MIR374A MIR545 RLIM NEXMIF ENSG00000215105 TAF9B ZNF711 SATL1 ENSG00000276892 DACH2 DRP2 BTK RPL36A RPL36A-HNRNPH2 ARMCX4 ZMAT1 TCEAL2 TCEAL5
ZCCHC18 NRK RNF128 MORC4 DNAAF6 NUP62CL TSC22D3 IRS4 ENSG00000237863 CHRDL1 LHFPL1 IL13RA2 PLS3-AS1 DANT2 WDR44 IL13RA1 LONRF3 SNORA69 UPF3B RNF113A NDUFA1 NKAP ENSG00000282933 SASH3 RAB33A
ENSG00000274775 ENSG00000290740 GPC4 HPRT1 ENSG00000235813 LINC02243 RTL8B SMIM10L2B CT55 SAGE1 CT45A10 MAP7D3 RBMX SOX3 LOC105373347 IDS LOC100420321 GABRE CSAG1 MAGEA12 CSAG4 PNMA6E PNCK SLC6A8 ABCD1
L1CAM-AS1 ENSG00000284987 NAA10 MECP2 AC245140.3 SNORA70 SLC10A3 MPP1 IL9R RPS4Y1 AC006040.1 UTY TXLNGY BCORP1
